Gene list: asthma; eosinophilia
Species: Homo sapiens
Database: Harmonizome dataset GAD Gene-Disease Associations
Description: disease cluster belonging to disease group immune (Genetic Association Database)
Set type: disease
Association: gene-disease associations curated from genetic association studies
Measurement: genetic association by data aggregation from genome-wide association and other genetic association studies

Genes (7):
- CCL17 (C-C motif chemokine ligand 17)
- IL4R (interleukin 4 receptor)
- PTGS2 (prostaglandin-endoperoxide synthase 2)
- CTLA4 (cytotoxic T-lymphocyte associated protein 4)
- MS4A2 (membrane spanning 4-domains A2)
- ADRB2 (adrenoceptor beta 2)
- IL13 (interleukin 13)
